Organism: Danio rerio
Source: FishEnrichr library GO Molecular Function 2018
Set type: genes annotated to a Gene Ontology molecular function

Genes (33):
aebp1a, agbl2, agbl5, agtpbp1, anpepa, anpepb.1, cpa1, cpa2, cpa4, cpa5, cpa6, cpb1, cpb2, cpda, cpdb, cpe, cpm, cpn1, cpo, cpxm1a, cpxm1b, cpz, dnpep, enpep, erap1a,
erap1b, erap2, lnpep, npepps, si:ch1073-459j12, si:ch211-106j24, si:ch211-276a23, trhde

Gene set: metalloexopeptidase activity (GO:0008235)
